Phenylalanine hydroxylase (PAH)
Therapeutic Target Database, successful target

Gene: PAH
Synonyms: Phenylalanine4hydroxylase; Phenylalanine-4-hydroxylase; Phe4monooxygenase; Phe-4-monooxygenase
Class: Paired donor oxygen oxidoreductase
EC number: EC 1.14.16.1
Function: Catalyzes the hydroxylation of L-phenylalanine to L-tyrosine.

Drugs by highest clinical status
Approved: Sapropterin hydrochloride (modulator); Pegvaliase (modulator)
Phase 2: Phenylalanine hydroxylase (modulator); HepaStem (modulator)
Phase 1/2: HMI-102; BMN-307
Investigative: BMN-168 (modulator); ALTU-236 (modulator); alpha-methylphenylalanine (inhibitor); BH4 (modulator); fenclonine (inhibitor)
